ETV3L (ETS variant transcription factor 3 like)
Homo sapiens, ChEA3 tissue library, adipose

Content: genes co-expressed with the factor in samples of this tissue

Co-expressed genes (300):
HLA-DMA, C19orf67, MPP1, NR1H3, COMMD9, BSCL2, OCSTAMP, HACL1, PDE1B, FGR, FAM151A, NPC2, ASS1, GM2A, DHRS4L2, SLC25A20, RXRG, ALAS1, OR52K3P, PEX19, FAM220BP, PEMT, ATP5F1AP2, CTC-224D3.1, SIRT2,
GLIPR2, GAS2L2, CAMK1, PLAAT5, GALM, CIMAP1C, MRPS21P9, ABHD12, HAVCR2, PLCD1, PNPO, SLC25A51P1, PREB, OXER1, LGALS12, MCUB, CYRIB, SLAMF8, MECR, ADCK1, ACY1, HAVCR1, PDE6G, FCER1G, TMX2,
OXA1L, STEEP1, PKD2L1, FNDC4, AC011515.2, C10orf90, MMP9, ACADVL, RP11-234B24.6, ACP5, MTCH2, NCAPD2P1, KIAA0930, CIDECP1, IFI30, SUOX, MRAP, GSTZ1, UGT1A4, TMEM150B, CAPG, CIDEC, SDHB, PRADC1, LAPTM5,
EI24, IL1RN, UROS, LAIR1, ELOVL1, KLHDC8B, ME3, RP11-500M8.7, ZNF3, SLC27A3, CBX1P3, CD300LB, DNASE2B, HSPA8P8, DOCK3, C22orf15, WDR74, C19orf12, ABHD15, KCNK7, WDR49, EEF1GP1, RAB20, TOMM40L, PLEKHO2,
SLC25A1, HADHA, XXBAC-BCX360G3.2, XXBAC-BPG554J19.2, AQP11, SCO2, RP11-231P20.6, CD52, MEIKIN, CD68, TALDO1, CTC-260F20.3, ATP6V0B, C5orf63, FOXRED1, ACAD8, CES2, BTD, AUP1, AOC2, TRIM80P, GRB2, TM4SF19, ACTR1A, RP11-589F5.4,
FLAD1, SLC26A11, RP11-713C19.2, LY86, SLC15A3, HADHB, RP11-278L15.6, LIPA, PRSS50, DHRS9, FCHO1, ACAA2, SLC29A3, LILRB4, BCAP31, PHB1, ACSL5, ATP6V0D1, SNTA1, MRPS18A, TNFAIP2, ACSF2, FBP1, THEM6, MTCO2P22,
AKR1C2, CPNE9, ARFGAP2, MTRNR2L4, ADA2, CD300C, CHP1, RDH5, CASP7, ITGB2, ZMAT5, XPNPEP1, RFX5, SARS2, COA3, PRSS36, HSD17B4, ABHD14A, PILRA, GLA, M6PR, LETM1P2, ANAPC7, SIGLEC18P, XXBAC-BPG541D20.6,
RP11-651P23.4, CLMN, MRPS16, TREX1, AC104772.1, HSD17B10, CABP7, PBX4, SLC35B1, RP11-395P16.1, CS, COX10, ADISSP, FERMT3, PRDX2, KCNK13, FCRLA, DDX56, CPB2, MPDU1, TMT1A, EIF4A1P4, ATP5PB, PCK1, ALDOA,
ARL6IP1, FPR3, RPL39P5, KCNJ5-AS1, SMYD5, CLPB, DNPEP, NQO2, TMBIM1, TREML1, NAGA, ASS1P9, ISOC2, MFSD12, SERPINF1, EGFLAM, SLC6A12, PSEN2, SDC2, MTRNR2L5, IL4I1, NPVF, PSMD8, FBXO8, FAM219B,
PRUNE1P1, TREM2, ALDH9A1, MON1A, DDIT4L, UQCRFS1P2, EBP, ULK3, ATP5PD, ZNF672, CYC1, MGST3, STARD7, TMEM135, NDUFV1, GLYCTK, CITED1, TMIGD2, FDXR, MATK, PLA2G7, CTC-435M10.3, AAAS, DDB2, RAC3,
CLCA2, ADIPOR1, SPR, RP11-807H22.6, CIAPIN1, KCNAB2, ZFR2, RP3-344J20.1, MRPS11, MPC2, MRPS18B, UGT1A5, PLEK, STK32C, COQ9, GSTK1, WSB2, TMEM164, FABP5, PRKAG1, ACADS, ETFA, SFXN4, DBNDD1, ADAP1,
ZNHIT1, MAN2B1, P2RX6, PPP1R11, ATP5F1A, RP11-96A1.4, SNX21, UQCRFS1P1, RP5-862K6.4, RP11-557J10.3, COG4, ATP5MC2, BEST1, MCRIP2, USP5, ALG9, IDH3B, FNDC11, FAR2, SPANXN3, AKR1C1, SLC5A11, PIR, ACO1, C1orf162
